Organism: Saccharomyces cerevisiae S288C
Source: Alliance of Genome Resources disease annotations
Evidence codes: IEA electronic annotation

Associated genes (4):
- SPO1 (putative carboxylic ester hydrolase): marker via orthology, IEA based on Pla2g4a (Rno)
- PLB3 (lysophospholipase): marker via orthology, IEA based on Pla2g4a (Rno)
- PLB1 (lysophospholipase): marker via orthology, IEA based on Pla2g4a (Rno)
- PLB2 (lysophospholipase): marker via orthology, IEA based on Pla2g4a (Rno)

Further genes annotated to more specific terms (2):
PTP1, YVC1

Disease: papilloma
A cell type benign neoplam that is composed of epithelial tissue on papillae of vascularized connective tissue.
Identifier: DOID:2615
Synonyms: papillomas; papillomatoses; papillomatosis
Parent terms: is a cell type benign neoplasm; is a squamous cell neoplasm
Child terms with annotated genes: focal nonepidermolytic palmoplantar keratoderma (1); skin papilloma (1)
